Pathway: TNF Stress Related Signaling
Species: Mus musculus
Database: PathWhiz, Enrichment Map gene sets
Identifier: PW064784
Note: members projected from human orthologs

Genes (21):
Tnf, Map4k2, Mapk8, Map2k7, Cradd, Tank, Map2k4, Traf2, Ikbkg, Map2k3, Chuk, Ripk1, Map2k6, Ikbkb, Casp2, Jun, Tradd, Map3k1, Nfkb1, Nfkbia, Mapk14
